Organism: Homo sapiens
Source: Harmonizome dataset GO Molecular Function Annotations 2023
Set type: molecular function
Association: gene-molecular function associations from curated gene annotations
Measurement: association by literature curation

Genes (17):
- ABL1 (ABL proto-oncogene 1, non-receptor tyrosine kinase)
- BLM (BLM RecQ like helicase)
- FANCM (FA complementation group M)
- GEN1 (GEN1 structure-specific endonuclease)
- HMGB1 (high mobility group box 1)
- HMGB2 (high mobility group box 2)
- HMGB3 (high mobility group box 3)
- MEN1 (menin 1)
- MSH2 (mutS homolog 2)
- MSH6 (mutS homolog 6)
- RAD51B (RAD51 paralog B)
- RAD51C (RAD51 paralog C)
- RAD51D (RAD51 paralog D)
- WRN (WRN RecQ like helicase)
- XRCC2 (X-ray repair cross complementing 2)
- XRCC3 (X-ray repair cross complementing 3)
- YY1 (YY1 transcription factor)

Gene set: four-way junction DNA binding
Interacting selectively and non-covalently with DNA containing four-way junctions, also known as Holliday junctions, a structure where two DNA double strands are held together by reciprocal exchange of two of the four strands, one strand each from the two original helices. (Gene Ontology, GO_0000400)
Link: http://amigo.geneontology.org/amigo/term/GO:0000400
